Organism: Drosophila melanogaster
Source: Gene Ontology annotations
Aspect: biological process
Evidence codes: IBA biological aspect of ancestor; ISS sequence or structural similarity

Genes annotated directly (4):
- Uev1A (Ubiquitin-conjugating enzyme variant 1A): involved in, IBA
- ben (bendless): involved in, IBA
- spel1 (spellchecker1): involved in, ISS
- CG3473 (uncharacterized protein): involved in, IBA

Further genes annotated to more specific terms (12):
- mh (maternal haploid)
- PCNA (Proliferating cell nuclear antigen)
- PCNA2 (Proliferating cell nuclear antigen 2)
- PolD2 (DNA polymerase delta subunit 2)
- PolD3 (DNA polymerase delta subunit 3)
- POLDIP2 (Polymerase (DNA-directed), delta interacting protein 2)
- PolE2 (DNA polymerase epsilon subunit 2)
- PolH (DNA polymerase eta)
- PolI (DNA polymerase iota)
- PolZ1 (DNA polymerase zeta subunit 1)
- PolZ2 (DNA polymerase zeta subunit 2)
- Rev1 (DNA polymerase Rev1)

GO term: DNA damage tolerance
A process that promotes the bypass of single-stranded DNA lesions encountered by DNA polymerases during DNA replication, thereby preventing replication fork stalling and allowing completion of DNA replication without removing the damage.
Identifier: GO:0006301
Synonyms: postreplication DNA repair; postreplication repair
Parent terms: is a DNA metabolic process; is a DNA damage response; part of DNA replication
Child terms with annotated genes: translesion synthesis (12)
